# normal protein localization to nuclear exosome focus during meiosis

Organism: Schizosaccharomyces pombe
Source: PomBase single-locus phenotype annotations

A cell phenotype in which the localization of a protein to nuclear exosome foci is normal (i.e. indistinguishable from wild type) during meiosis. Nuclear exosome foci, also called Mmi1 foci, are small structures that form within the nucleus, and contain proteins involved in degrading meiosis-specific RNAs during the mitotic cell cycle.

Genes whose perturbation gives this phenotype (1):
- iss10 (protein Iss10): pir1-SD (amino_acid_mutation, Not assayed or wild type, cell growth assay) PMID:33574613

Identifier: FYPO:0007687
Synonyms: normal protein localisation to nuclear exosome focus during meiosis; normal protein localization to Mmi1 focus during meiosis; normal protein localization to Mmi1 nuclear focus during meiosis; normal protein localization to nuclear exosome foci during meiosis; normal protein localization to nuclear exosome focus during meiotic nuclear division
Parent terms: is a normal protein localization during meiosis
